Organism: Homo sapiens
Source: miEAA, NPInter mature

microRNAs (22):
- hsa-miR-106a-3p
- hsa-miR-106b-3p
- hsa-miR-1182
- hsa-miR-1253
- hsa-miR-1279
- hsa-miR-17-3p
- hsa-miR-193a-3p
- hsa-miR-20a-3p
- hsa-miR-20b-3p
- hsa-miR-2355-5p
- hsa-miR-302f
- hsa-miR-3132
- hsa-miR-3153
- hsa-miR-3162-5p
- hsa-miR-519a-3p
- hsa-miR-519b-3p
- hsa-miR-519c-3p
- hsa-miR-519d-3p
- hsa-miR-526b-3p
- hsa-miR-548t-5p
- hsa-miR-659-3p
- hsa-miR-93-3p

microRNA set: SLC17A7
